Organism: Homo sapiens
Source: ChEA3 tissue library, muscle
Content: genes co-expressed with the factor in samples of this tissue

Co-expressed genes (300):
WNK4, CACNG7, ZC3H12A, IMPDH1, SPHK1, B4GALT1, PLEK2, ENC1, CD200, ADORA2B, AFAP1, HCG4, ASPHD1, NPAS2, VASP, STXBP2, C1QTNF1, IER3, TRAF3, CKAP4, RAB32, SEL1L3, CCN2, PHLDA2, KLF16,
RP11-53M11.5, WDR1, PLOD3, LRRC59, TMEM44, NACC1, AMPD2, FXYD5, RIPK2, SPOCD1, IL1A, CANT1, P4HB, RELL2, OSCAR, SLC25A22, EXT2, EDEM1, LYPD1, TOX2, C11orf24, PAPSS2, PLOD1, USB1, TXNDC5,
SEC14L2, CNTNAP1, SLC35C1, HAS3, RAC2, KDELR3, KHSRPP1, MOGS, TNFRSF10B, ARPC1B, MARCHF4, LOXL3, ATP2C1, ALG2, SEC24D, ECE1, SERPINE1, CAP1, RAB43, SERP1, CDR2L, FURIN, COTL1, GFUS, MYO9B,
PTGS1, FRMD4A, SEC61A1, PTPRF, TRPV4, BDNF, CCN1, GPR150, POFUT2, TMEM214, LPCAT1, RGS19, CLSTN1, SHB, ELOVL1, PDIA5, DNAJC5, HHIP, TPBG, SPOCK1, CHPF2, RCN3, TLCD3A, COLGALT1, SOX17,
KCNG1, SLC52A2, NCLN, RNF145, PTGIR, SURF4, FOXC2, CLMB, SNAPC2, PAPPA, IFNWP19, GSDME, GMPPA, FKBP1A, DDOST, QSOX2, SPRED3, RP11-216L13.21, HYI, MYDGF, GNAI2, HEG1, ENTPD7, FBXL21P, UBE2Z,
MMP14, GALNT10, TMEM87B, MFSD12, SLC2A6, DAW1, ADAP1, TMED9, TMEM184B, PTBP1P, LIF, P3H3, MTHFD1L, ADM2, YRDC, SIPA1L1, SND1, CDR2, GLI2, PRAF2, ZSWIM4, PXDN, DOK1, TNFRSF10D, ALDH18A1,
CCIN, FBLIM1, TSPO, PPP1R18, PRR7, LOXL2, GARS1, CXCL1, MGARP, ARF3, SMPD2, SCARF2, RAB35, YKT6, KDELR2, ASL, PXDC1, PLK3, PDIA3, CDCP1, GJA1, PYCR1, ACOT7, TLCD1, C11orf91,
FICD, SLC38A12, NIPA1, XPO6, BMP6, FAM43A, SNAI1, TOR4A, PYCR3, SLC35A2, ARHGDIA, KCTD11, ACTB, LRRC8A, KIAA1549L, TMEM256-PLSCR3, AP2M1, CAMK2N2, C17orf107, TMEM132A, YIF1B, ATOSB, SACK1G, ADAMTS12, ARFIP2,
MIER2, YIPF5, FKBP10, SH3BGRL3, MBOAT7, CREB3, LDOC1, GNB2, COPG1, CHSY1, GNA12, REEP4, C17orf100, KIF3C, NOL6, CLDN14, PTPRJ, HM13, RAB3B, EVA1A, MSN, ERCC2, AP1S1, CYB561, AP2A1,
RHOC, BET1L, RALB, SRPX, SPATA2L, SERPINH1, ARSB, PRR5L, MICAL2, TPD52L2, RAB5C, RP11-178C3.8, ISY1-RAB43, CNN2, XXYLT1, P3H1, ACLY, CIB1, CMIP, POU2F2, MGAT2, LOX, FJX1, SPATS2, SLC7A1,
SHC1, CTPS1, SERPINB8, FEZ1, SEC23B, MYADM, SLC25A1, APMAP, PIEZO1, KDELR1, ARF4, ZFP69B, B4GALT7, GPR176, FBXW9, INSYN2B, ITGB3, COL13A1, GORASP2, HNRNPA1P33, PEAR1, RPN2, RHOJ, POFUT1, TEKTIP1,
TFG, OR2AG2, HSPG2, MARVELD1, SLC35B2, TTYH3, ARPC1A, DRP2, PVR, TBC1D10A, RP11-48O20.5, ZYX, PRSS3, CACNG8, IL6, LAMC1, IKBKE, ULBP2, MYD88, MTMR2, ALDH1A3, ZNF469, SDSL, RP11-12A20.4, KRT7

Transcription factor: BHLHA15 (basic helix-loop-helix family member a15)
